Gene list: HEL
Species: Homo sapiens
Database: Harmonizome dataset CCLE Cell Line Gene Expression Profiles
Description: Human erythroleukemia, established from the peripheral blood of a 30-year-old man with erythroleukemia (AML M6) in relapse (after treatment for Hodgkin's disease) in 1980; cells were described to be capable of spontaneous and induced globin synthesis. (BRENDA Tissue and Enzyme Source Ontology, BTO_0000565)
Set type: cell line
Association: gene-cell line associations by differential expression of gene across cell lines
Measurement: gene expression by microarray

High expression (715):
LRRC7, CYP11A1, CRYGD, ESAM, GDF3, ALOX12, CPA3, FREM1, LINC01565, FAM194C, GP9, C11orf21, LY6G6F, ACSBG2, FHL3, VASP, NOL4L, LRRC75A, APLNR, TESPA1, HINFP, STAR, NOSTRIN, RAB6B, ZNF202,
TIAM1, HAUS6, PSTPIP2, BIN2, OR7D2, ACKR1, GART, MPL, CNBD2, ASIC4, PSKH2, RHCE, EPB42, SIGLEC16, HEMGN, HPGD, UROS, TRIM10, GCOM1, ZNF560, RUNX1, GPR85, MLLT3, CCT8, FBXW4P1,
RPUSD4, PRKG2, AQP10, USP24, ATP5PO, PPIF, AUNIP, CD226, FERMT3, PUM3, FCER1A, SLC45A3, GFI1B, DYNLT5, RHD, CMTM5, CETP, TIE1, GALNS, SAMD14, ZBTB11, KRI1, BRD10, ZFAND2B, RCL1,
GFOD3P, PEAR1, CNTLN, SAMSN1, GABRA6, EXOSC8, ZNHIT6, ARL6IP4, ZPR1, USP33, TMEM69, MS4A3, PSIP1, DIP2A, TTC39B, UTY, GJA4, PEPD, CFAP161, SLA2, HDC, AK3, GP6, SLC11A1, ACAD8,
ZDHHC21, GP1BA, QTMAN, SH3GL3, AMHR2, HLTF, CFAP210, JAK2, GPR158, OSBPL6, CR1L, RASSF1, TMEM91, CA1, VWA5A, ICAM5, ATP6V0A2, MAN2A2, SLC4A5, MECR, NISCH, ITSN2, TM6SF1, CPPED1, GCM2,
SELP, BTK, NBEAL2, CNRIP1, AKAP19, LOC100507462, FYRD1, CNOT10, CBX3P2, SIK3, ICAM4, RLN2, TMEM217, SLC6A19, CBR4, ITGA2B, HBQ1, NCR1, YARS1, CTR9, NFRKB, ARRB1, OSBPL8, NPRL2, TUSC1,
ZNF333, MPIG6B, KAZN, GYPE, PWP2, CARD8, MCM3AP, FAH, PPP1R8, CZIB, HYAL3, EI24, MYCT1, CFAP45, C2CD2L, PTGIR, SIGLEC11, MYL4, FBXL12, CA3, GP5, NCR3, TAL1, ALAS2, CCDC169,
SLC34A1, CD244, TTTY10, NFE2, SHANK3, ZNF562, RILP, TXLNA, DNAAF3, LINC00028, CCNDBP1, HTRA2, TFR2, CBFA2T3, GRIK4, TOPORS, ACRBP, TFAP2E, RIC1, UROD, HBE1, SPTLC2, KCTD15, YOD1, THYN1,
IL7, PIN1P1, ULK3, CRYZL1, SRSF11, DMTN, AMPD2, INKA1, ARRB2, CARD9, PRG2, CD33, GYPA, CCDC141, CSF2RB, NTRK1, GATA2, TRIM15, MEX3B, DNAJC6, PCNT, UBE2G2, NINJ2, ZNF512, NLRC5,
GNG8, LRTM1, DMAC1, HBBP1, ATP13A2, ABCC4, RASGRP4, CA13, NPY1R, STAT5A, ESYT1, MAGI1, SLC30A10, LAPTM5, ITLN1, GYPB, CD200R1, ARV1, USP48, MTSS1, MYLK3, PIM1, SUSD1, SOS1, XK,
LTN1, FUT1, FAM24B, APBA2, PAXBP1, SNAPC3, PLCXD1, CAMKMT, PYCR2, ZNF589, STON2, SMARCC2, RANBP6, GCSAML, ANKRD55, STAB1, MS4A2, KCNK6, CHEK1, ZRANB2, SLC25A37, LRRC8B, GATD3, SPTB, C20orf203,
RPF1, USP45, RNF220, EPCIP-AS1, FRG1, DEFB124, TSPAN32, HMBS, PKN1, FLT4, HDDC3, PSMG1, URB1, ARHGEF6, ZNF197, KIAA1586, TMA16, HPGDS, PPP3R1, KCNIP2, INO80C, RGS18, NT5M, RBPMS2, CAAP1,
ADCY7, CPOX, LAT, GABBR1, C14orf39, TRAPPC10, GTPBP8, ZMAT5, RAD52, ASH2L, ZNF175, MIER1, MAX, HBB, ZNF426, U2AF1, STATH, CYB5R4, TMIGD2, ZNF541, RPL32P3, RHEX, PLEK, ARHGEF1, TBPL1,
ZMYM4, NHEJ1, TGIF2, ROBO2, SLX9, HBG2, VPS11, SERBP1, CMPK2, CYTL1, CATSPER2, TUBB1, BCL6B, DNMT3B, GMPR, GAD1, P2RY1, MBOAT1, TRIM8, CKM, FEV, ADAT2, FOXRED1, MAP4K2, STAT3,
TUBAL3, HFM1, RBP5, LAPTM4B, RSKR, PRPF38A, STAT5B, WT1-AS, TXLNGY, PLCB2, KDM5D, TOE1, INPP5B, AGPAT4-IT1, GYPC, MYLK4, CHCHD4, PRKCQ, MYO3B, ART4, ZBTB16, COL6A5, KLRG1, CDH26, HS2ST1,
RAD51AP1, NXF3, ENOX2, CRYBA4, PLCH1, GCKR, PLVAP, STXBP5, AIF1, SUCNR1, TGM5, USP44, RPL4, LTC4S, BEND4, EIF2S2, LINC01590, CCL23, RHAG, PDZD8, CLYBL, BEX4, LOC286367, NBAS, ITGA4,
ZNF792, RUNX1T1, KEL, PICALM, GLRA3, LTF, ZBTB44, GATA1, LATS1, GAB3, STK32A, ARHGAP9, AGER, STRIP1, PIK3R6, MAN2C1, CELF2, RGS9, PAOX, CTSW, UCN, DIAPH1, PLGRKT, BACH1, NPL,
HCST, SSB, CMAS, GRAP2, GPSM3, DENND4B, STARD8, UBR4, HERC1, SNAP23, KSR1, SPATC1L, WNT11, N4BP2L1, ZDHHC17, SLC18A2, CLVS2, NLK, MICU2, LOC100506016, TLR8-AS1, ANK1, CCDC171, GTF2B, CCNY,
DOK2, MINAR1, ACSM3, WDR4, SLAMF8, GTPBP4, MACO1, LTV1, PNMT, F2RL2, DEPDC4, PTGER3, EPS15, YRDC, FCER1G, IGSF10, LYL1, ABHD2, SUMO3, AK2, TFCP2L1, LDB1, IL17B, SPIN4, CEP85,
TUBGCP4, EMID1, ADCYAP1, EIF1AY, EXOC3L2, KCNK17, RRP1, FAF1, SMARCAL1, GRIK1-AS2, SON, WDR87, ERMAP, SMARCA2, TDRD3, NMNAT3, HHEX, RBM39, PTGS1, ZNF787, TMEM163, PF4, HESX1, GDPD1, CRB1,
FPR3, STAM, TEX15, BRWD1, ZNF662, UBE2Q1, PPDPFL, NRGN, TF, CRBN, FPGT, LOC100507311, DCAF1, TTC7B, PRIM1, RUNX1-IT1, MAPKAPK3, CLEC11A, PIGP, VASH1, DDX3Y, ZDHHC14, LOC100130691, DRC12, KLF1,
ZBTB48, STRN, SMC6, SIGLEC6, TTN, WRN, NRXN2, SARS2, RD3, RRN3, GFRA2, CTNNBL1, PPM1F, ICE2, H1-0, EHD3, PSD2, PITPNM2, N4BP2L2-IT2, ADRA2A, CD84, GGTA1P, CAD, S100PBP, RIPOR3,
SNHG6, SLC25A17, FLI1, NDUFV3, ICOS, PCTP, AKIRIN1, ANKRD35, MLLT10, GMEB1, LOC401134, EIF3J, KLHL6, IL27RA, TRAPPC11, FAN1, RSL24D1, SUPT20H, CALB2, ADGRE2, RFESD, ALS2, KRT222, AGPAT5, HACD1,
LEPR, ZNF385A, CAVIN2, XIRP2, HPSE2, GABRA1, MGA, CD2, ZNF451, FAM117A, EIF4EBP1, SPAG6, PPM1M, UBR3, KDM4A, BRAP, MPP1, KCNK5, TMEM218, EIF3G, IGFLR1, PHF20, MYSM1, NME8, RCHY1,
ARAP3, SYMPK, TIPE2, DNMT1, MOB1B, ANKRD27, OR8D2, KDR, CRISP3, CDKN2D, LRRC8D, RPL37A, LYN, CPSF1, SZT2, CDKN2AIP, MAK16, NUCLEOLIN, CALHM6, CCDC88B, PPIL3, CX3CR1, NAT8B, PTPN7, MFNG,
RPA2, ZEB2, RETN, VPS26B, SIGLEC5, PADI4, LRRN2, SCAMP2, QARS, ROBO3, CHST2, CCND3, KANSL3, NARS1, RPS6KA1, GAPT, IFNAR2, TYROBP, TSLIG3B, SMIM12, CD300LF, CHAC1, ARHGEF2, NCF4, DFFB,
B3GNT7, MYO18B, UTP11, KCNE3, UBASH3B, CTTNBP2, RAB37, IRAK3, CSMD2, DDHD2, C1orf216, EYA3, ZNF846, SEMA3G, LCA5, NSUN4, SCYL2, MARCHF3, TEX2, PDCD2, PCNP, DNM3, RAPGEF2, RPS4Y1, SPTA1,
LY6G6D, PLEKHA8P1, PARS2, MCM3AP-AS1, RPUSD3, APOBR, CIB3, GOLGA8A, RBM11, ACACB, RLN1, MMRN1, DPY19L3, ZNF276, ZNF783, RNF214, SF3A3, IL12B, TRPC3, P2RX1, CNTNAP4, TTTY14, SELENBP1, TFDP2, PLA2G6,
KLHDC8B, RAVER2, MS4A4A, ITK, MTHFD2, AGPAT4, GPX7, ADGRG3, DYRK4, ZNF296, LIN28B, HBD, SCN11A, PAQR9, HYMAI

Low expression (349):
ERO1A, OSER1, KIAA0930, HDHD5, FZR1, ARHGAP12, CETN2, WFIKKN2, FBXO21, TNNT2, B3GNT1, CRELD2, ATP6V1D, TMEM243, TOB1, TAF7, ZBED5, SLC31A2, PDIA4, BSG, CASK, NKIRAS1, CARHSP1, TM9SF1, AGTRAP,
CPNE3, CHM, FBXO3, SGPL1, AKTIP, IL17RA, FGF21, KLF6, LOXHD1, BEND2, SLC27A4, EEIG1, NUDT9, TCTN1, PSG4, PFKFB1, SIX5, MFSD12, LRRC73, GALNTL5, LRTOMT, BOD1, IFT43, ISCA2, ARMC5,
SMIM14, CCSER2, PTGES2, MAP7D2, ANKRD26, NXN, ELOA2, H2AP, PEDS1, PIWIL1, RBBP9, IL17F, UTF1, EGLN1, ZFP90, PHTF2, SLC2A4RG, SYAP1, SRY, FHIP1B, CREB3, YKT6, GJA8, CEP55, COL27A1,
RGR, ZNF75D, SPTAN1, MRTFB, DYNC1H1, LPIN3, PCNX1, FBXO44, ZNF205, TIFAB, DYNC2I2, TTPAL, BLCAP, GLG1, ZDHHC12, TUBB4B, UBE2H, ZNF232, YIPF5, LOC151484, MRPS17, DAG1, TEAD1, COQ4, ZBTB21,
HLX, SMYD2, IFT54, CDK20, SFXN3, HIP1R, DENND10P1, RSPO3, DTX2, TTC12, KIRREL3, IFT22, PIMREG, FBXL18, FZD1, ALG12, CMC4, APPL2, TMEM60, ABHD17C, MANBAL, CBX8, CDH7, USP54, SERPINA4,
RHBDF2, TBL2, ADRA1D, RASL10B, CBY1, SVIL, IMPA2, GDE1, ZC3H14, MGAT5B, EFNA4, MOCS3, C1GALT1C1, CLIP4, DAND5, SCN3A, ARSA, TPD52L2, PDZD11, TMED10, COX7B2, SDC3, COG7, RASGEF1B, PNRC1,
SSR4, UBE2E2, LOC100507537, SLC2A8, TSR3, CHMP1A, TESK1, MAPK7, DMWD, TIGAR, IP6K2, RPRML, H6PD, NPC2, NDUFC1, FAM167B, GPR162, ARPC1A, OCIAD2, PRKCA, PRNP, APBB2, DUSP16, ZNF300P1, LOC100506470,
SEZ6L2, CEP89, TIMD4, ATAT1, PHAF1, GAA, BPIFB6, DAD1, TPPP3, TOLLIP, PLPP1, SPATA33, SMAD7, ENTPD3, AMDHD2, BCAS4, SCARB2, VPS35, IFNGR2, HRAS, DLG3, SEM1, RXRA, FNDC9, ADCK2,
XAGE3, AIFM2, TMSB10, BLOC1S1, ITFG1, SLC30A2, BCAR1, LCN10, OTOS, DPYSL4, POMT2, NFAM1, SPATA7, C5orf15, FAM219A, SLC7A10, TLE1, ABCA5, BTG1, SPATA2, BAALC, FOCAD, TMEM252, ANKH, HDAC11,
LGMN, ANKRD40CL, ARF5, ANLN, CHST12, PURB, CKAP4, HAPSTR1, LMTK2, HEXIM2, UCK1, GGN, APOA5, LOC284950, SETD6, GOLM2, RAB22A, COPRS, EXTL1, USP31, ADH4, MSMO1, LRWD1, DPCD, CLBA1,
IGHV4-31, CFAP69, FBXL19-AS1, KCNF1, COMMD9, LMF2, SCGB2B2, HELZ2, DOLK, SEPTIN12, PRAG1, FAM174A, MXD4, SOX18, TK2, COL20A1, ZEB1-AS1, NCS1, UQCRQ, GET3, LOC100128288, C19orf81, KLHL9, SYS1, PAWR,
GAS2L3, WFS1, SERPINF2, RPGRIP1L, SAMHD1, RELL1, ECT2, EDF1, CHPF, TCTN3, MED31, KLHDC10, AOPEP, FOXD3, PCSK4, F10, OSCP1, TBC1D10A, CEACAM19, COQ9, ZMIZ2, CD38, CUEDC1, SERINC5, VPS37D,
KLK11, ANKRD1, LIM2, PMM1, SIRT4, PPDPF, PELI3, AKR1C4, PDLIM4, AP1G1, DUSP15, TNFSF11, TCEA2, NAT16, BCL7C, PARD3, KLHL7, GSKIP, ABTB2, FBXL16, BAIAP2L1, TRIM47, KISS1R, SHB, CALR,
TXN, SMAD1, SLC35E4, GLA, DNAL1, SPATA2L, IGF2R, ZNF669, SEC61B, GNG13, RHPN1, FBXO36, ITPR3, MYOM3, PGM5, H2AC4, NTAN1, IQCK, PIERCE1, CD2BP2, TMEM234, HIBADH, CAMSAP2, IL17C
